# TIP60 histone acetylase complex

Organism: Homo sapiens
Source: Harmonizome dataset CORUM Protein Complexes
Set type: protein complex
Association: protein-protein complex associations from curated complexes
Measurement: association by literature curation

A complex having histone acetylase activity on chromatin, as well as ATPase, DNA helicase and structural DNA binding activities. The complex is thought to be involved in double-strand DNA break repair. Subunits of the human complex include HTATIP/TIP60, TRRAP, RUVBL1, BUVBL2, beta-actin and BAF53/ACTL6A. In yeast, the complex has 13 subunits, including the catalytic subunit Esa1 (homologous to human Tip60). (Gene Ontology, GO_0035267)

Genes (5):
- ACTL6A (actin like 6A)
- KAT5 (lysine acetyltransferase 5)
- RUVBL1 (RuvB like AAA ATPase 1)
- RUVBL2 (RuvB like AAA ATPase 2)
- TRRAP (transformation/transcription domain associated protein)

Link: http://mips.helmholtz-muenchen.de/genre/proj/corum/complexdetails.html?id=525
